Gene set: osteogenesis
Species: Homo sapiens
Database: Harmonizome dataset GeneRIF Biological Term Annotations
Description: The formation of bone or of a bony substance, or the conversion of fibrous tissue or of cartilage into bone or a bony substance. (Gene Ontology, GO_0001503)
Set type: biological term
Association: gene-biological term associations from literature-supported statements describing functions of genes
Measurement: association by literature curation

Genes (107):
- AGER (advanced glycosylation end-product specific receptor)
- AHSG (alpha 2-HS glycoprotein)
- ALPL (alkaline phosphatase, biomineralization associated)
- BGLAP (bone gamma-carboxyglutamate protein)
- BHLHE40 (basic helix-loop-helix family member e40)
- BMP1 (bone morphogenetic protein 1)
- BMP2 (bone morphogenetic protein 2)
- BMP3 (bone morphogenetic protein 3)
- BMP7 (bone morphogenetic protein 7)
- BMPR1B (bone morphogenetic protein receptor type 1B)
- CALCA (calcitonin related polypeptide alpha)
- CCN2 (cellular communication network factor 2)
- CDC42 (cell division cycle 42)
- CEBPB (CCAAT enhancer binding protein beta)
- CKB (creatine kinase B)
- COL1A1 (collagen type I alpha 1 chain)
- COL1A2 (collagen type I alpha 2 chain)
- CREB3L1 (cAMP responsive element binding protein 3 like 1)
- CREB3L2 (cAMP responsive element binding protein 3 like 2)
- CRTAP (cartilage associated protein)
- CTNNB1 (catenin beta 1)
- CXCR4 (C-X-C motif chemokine receptor 4)
- DKK1 (dickkopf Wnt signaling pathway inhibitor 1)
- DVL2 (dishevelled segment polarity protein 2)
- EFNB2 (ephrin B2)
- ENG (endoglin)
- EZH2 (enhancer of zeste 2 polycomb repressive complex 2 subunit)
- FBXW7 (F-box and WD repeat domain containing 7)
- FGD1 (FYVE, RhoGEF and PH domain containing 1)
- FGF18 (fibroblast growth factor 18)
- FGF9 (fibroblast growth factor 9)
- FGFR3 (fibroblast growth factor receptor 3)
- FKBP10 (FKBP prolyl isomerase 10)
- GDF5 (growth differentiation factor 5)
- GH1 (growth hormone 1)
- GSK3B (glycogen synthase kinase 3 beta)
- GTF2I (general transcription factor IIi)
- HLA-G (major histocompatibility complex, class I, G)
- HMGA2 (high mobility group AT-hook 2)
- HMOX1 (heme oxygenase 1)
- HTRA1 (HtrA serine peptidase 1)
- IBSP (integrin binding sialoprotein)
- IFITM5 (interferon induced transmembrane protein 5)
- IGF1 (insulin like growth factor 1)
- IGFBP3 (insulin like growth factor binding protein 3)
- IGFBP6 (insulin like growth factor binding protein 6)
- IL6 (interleukin 6)
- INHA (inhibin subunit alpha)
- KDM6A (lysine demethylase 6A)
- KDM6B (lysine demethylase 6B)
- LEP (leptin)
- LGALS3 (galectin 3)
- LRP5 (LDL receptor related protein 5)
- MAPK1 (mitogen-activated protein kinase 1)
- MAPK3 (mitogen-activated protein kinase 3)
- MEPE (matrix extracellular phosphoglycoprotein)
- MIR146A (microRNA 146a)
- MIR17 (microRNA 17)
- MIR20A (microRNA 20a)
- MIR26A1 (microRNA 26a-1)
- MIR26B (microRNA 26b)
- MIR29B1 (microRNA 29b-1)
- MIR29B2 (microRNA 29b-2)
- MIR30A (microRNA 30a)
- MIR541 (microRNA 541)
- MSX1 (msh homeobox 1)
- MSX2 (msh homeobox 2)
- MYC (MYC proto-oncogene, bHLH transcription factor)
- NELL1 (neural EGFL like 1)
- NOTCH1 (notch receptor 1)
- P3H1 (prolyl 3-hydroxylase 1)
- PARK7 (Parkinsonism associated deglycase)
- PDGFRA (platelet derived growth factor receptor alpha)
- PDGFRB (platelet derived growth factor receptor beta)
- PPARD (peroxisome proliferator activated receptor delta)
- PPARG (peroxisome proliferator activated receptor gamma)
- PPIB (peptidylprolyl isomerase B)
- PRKAA1 (protein kinase AMP-activated catalytic subunit alpha 1)
- PTK2 (protein tyrosine kinase 2)
- RB1 (RB transcriptional corepressor 1)
- RBP4 (retinol binding protein 4)
- RHOA (ras homolog family member A)
- RNF185 (ring finger protein 185)
- RPL13A (ribosomal protein L13a)
- RUNX2 (RUNX family transcription factor 2)
- S100A12 (S100 calcium binding protein A12)
- SERPINF1 (serpin family F member 1)
- SMAD1 (SMAD family member 1)
- SMAD5 (SMAD family member 5)
- SOST (sclerostin)
- SP7 (Sp7 transcription factor)
- SPARC (secreted protein acidic and cysteine rich)
- SPP1 (secreted phosphoprotein 1)
- SRA1 (steroid receptor RNA activator 1)
- STAT3 (signal transducer and activator of transcription 3)
- STMN2 (stathmin 2)
- TCF3 (transcription factor 3)
- TERT (telomerase reverse transcriptase)
- TGFB1 (transforming growth factor beta 1)
- TGFB3 (transforming growth factor beta 3)
- TMEM38B (transmembrane protein 38B)
- TNC (tenascin C)
- TNF (tumor necrosis factor)
- TWIST2 (twist family bHLH transcription factor 2)
- VEGFA (vascular endothelial growth factor A)
- VTN (vitronectin)
- WNT1 (Wnt family member 1)
